neurotransmitter receptor localization to postsynaptic specialization membrane
Danio rerio, Gene Ontology annotations

A process in which a neurotransmitter is transported to, or maintained in, a location within the membrane adjacent to a postsynaptic specialization (e.g. postsynaptic density).

Identifier: GO:0099645
Synonyms: neurotransmitter receptor localisation in postsynaptic specialization membrane
Parent terms: is a protein-containing complex localization; is a receptor localization to synapse; is a regulation of postsynaptic membrane neurotransmitter receptor levels; is a protein localization to postsynaptic specialization membrane
Aspect: biological process
Evidence codes: IBA biological aspect of ancestor

Genes annotated directly (3):
- neto1l (neuropilin (NRP) and tolloid (TLL)-like 1, like): involved in, IBA
- neto2a (neuropilin (NRP) and tolloid (TLL)-like 2a): involved in, IBA
- neto2b (neuropilin (NRP) and tolloid (TLL)-like 2b): involved in, IBA
